Phenotype: thin epidermis stratum granulosum
Species: Mus musculus
Database: Mouse Genome Informatics, Mammalian Phenotype annotations of single-gene genotypes
Description: decreased thickness of the layer of flattened cells containing basophilic granules of keratohyalin and lying just above the stratum spinosum (spiny layer) of the epidermis
Identifier: MP:0009598
Synonyms: thin epidermal granular layer; thin granular layer; thin stratum granulosum
Parent terms: is a abnormal epidermis stratum granulosum morphology

Genes whose perturbation gives this phenotype (6):
- Dsg3 (desmoglein 3): Dsg3<bal-Pas>/Dsg3<bal-Pas> PMID:9284099
- Flg (filaggrin): Flg<ft>/Flg<ft> PMID:23844115
- Kprp (keratinocyte expressed, proline-rich): Kprp<tm1Msug>/Kprp<+> PMID:30905808
- Nin (ninein): Nin<tm1d(EUCOMM)Hmgu>/Nin<tm1d(EUCOMM)Hmgu> PMID:30923192
- Pkp1 (plakophilin 1): Pkp1<tm2d(KOMP)Wtsi>/Pkp1<tm2d(KOMP)Wtsi> PMID:27033150
- Ppara (peroxisome proliferator activated receptor alpha): Ppara<tm1Gonz>/Ppara<tm1Gonz> PMID:10951268
